gastric cardia adenocarcinoma
Xenopus laevis, Alliance of Genome Resources disease annotations

Identifier: DOID:6271
Synonyms: adenocarcinoma of cardia of stomach; adenocarcinoma of gastric cardia
Parent terms: is a gastric adenocarcinoma; is a gastric cardia carcinoma
Evidence codes: IEA electronic annotation

Associated genes (4):
- alb.L (albumin L homeolog): marker via orthology, IEA based on ALB (Hsa)
- alb.S (albumin S homeolog): marker via orthology, IEA based on ALB (Hsa)
- xrcc1.L (X-ray repair complementing defective repair in Chinese hamster cells 1 L homeolog): implicated via orthology, IEA based on XRCC1 (Hsa)
- xrcc1.S (X-ray repair complementing defective repair in Chinese hamster cells 1 S homeolog): implicated via orthology, IEA based on XRCC1 (Hsa)
